Organism: Homo sapiens
Source: Harmonizome dataset Sanger Dependency Map Cancer Cell Line Proteomics
Set type: cell line
Association: gene-cell line associations by differential expression of genes across cell lines
Measurement: protein expression by mass spectrometry

Higher abundance (98):
PPP6R1, CDC40, UBL5, ANKS1B, GRB2, EIF1B, POU2F1, GEMIN8, TACC3, SNRPF, IPO5, VRK1, POLE4, ARPIN, DHRS9, TBCA, RPIA, NOB1, PPWD1, RBM38, BYSL, RIOK1, MBD4, DNAJC1, FKBP5,
COPD2, ANP32A, IFNAR1, RAN, EZR, POLE3, DUSP11, SHOC2, WASL, DNMT1, PAPSS2, MATN2, DCK, CSK, TBL1XR1, EHD1, ZHX2, SNRPE, PSME4, RNASEH2C, RAB28, LIG1, SNRPD3, MEF2D, RALGPS2,
CRYBG1, ISG20, SRP14, XRCC4, PAICS, CCDC88A, ELF1, CDV3, NIBAN2, ARHGAP17, RBBP4, PPIH, STRBP, ACYP2, SF3B5, YTHDF2, LSM6, PHYKPL, HLA-DOA, SCAF4, BUB3, SRRM1, HLA-DRB1, DDX39A, HAT1,
RRM2, PARP1, MED4, PPIL3, ALOX5, ACSF3, BRI3BP, LTV1, TOMM70, RNASEH2A, FAM107B, DHFR, PTGS1, ATXN10, SERPINB9, AK6, GGA2, GINS4, DDX3Y, HMCES, POP4, LIMD2, C1orf52

Lower abundance (98):
- ABHD12 (abhydrolase domain containing 12, lysophospholipase)
- ACADVL (acyl-CoA dehydrogenase very long chain)
- AHCYL1 (adenosylhomocysteinase like 1)
- AP2B1 (adaptor related protein complex 2 subunit beta 1)
- APMAP (adipocyte plasma membrane associated protein)
- ARL6IP5 (ARF like GTPase 6 interacting protein 5)
- ARMC10 (armadillo repeat containing 10)
- ATG2B (autophagy related 2B)
- ATP4A (ATPase H+/K+ transporting subunit alpha)
- AUTS2 (activator of transcription and developmental regulator AUTS2)
- BNC1 (basonuclin zinc finger protein 1)
- C1orf35 (chromosome 1 open reading frame 35)
- CAMK2G (calcium/calmodulin dependent protein kinase II gamma)
- CD59 (CD59 molecule (CD59 blood group))
- CDK2AP1 (cyclin dependent kinase 2 associated protein 1)
- CKAP4 (cytoskeleton associated protein 4)
- CNPY2 (canopy FGF signaling regulator 2)
- COLGALT1 (collagen beta(1-O)galactosyltransferase 1)
- CPD (carboxypeptidase D)
- CPT2 (carnitine palmitoyltransferase 2)
- CREB5 (cAMP responsive element binding protein 5)
- DDAH2 (DDAH family member 2, ADMA-independent)
- DLST (dihydrolipoamide S-succinyltransferase)
- DNAJB14 (DnaJ heat shock protein family (Hsp40) member B14)
- DNAJC3 (DnaJ heat shock protein family (Hsp40) member C3)
- DUSP23 (dual specificity phosphatase 23)
- ECHS1 (enoyl-CoA hydratase, short chain 1)
- ECI2 (enoyl-CoA delta isomerase 2)
- EMC2 (ER membrane protein complex subunit 2)
- ERLIN1 (ER lipid raft associated 1)
- FAM20B (FAM20B glycosaminoglycan xylosylkinase)
- FAM3C (FAM3 metabolism regulating signaling molecule C)
- FASTKD4 (FASTK mitochondrial RNA regulator 4)
- FYTTD1 (forty-two-three domain containing 1)
- GIPC1 (GIPC PDZ domain containing family member 1)
- GOLT1B (golgi transport 1B)
- GUSB (glucuronidase beta)
- GXYLT1 (glucoside xylosyltransferase 1)
- HINT3 (histidine triad nucleotide binding protein 3)
- HSBP1 (heat shock factor binding protein 1)
- HSP90B1 (heat shock protein 90 beta family member 1)
- ISCA1 (iron-sulfur cluster assembly 1)
- JUND (JunD proto-oncogene, AP-1 transcription factor subunit)
- KIAA2013 (KIAA2013)
- KTN1 (kinectin 1)
- LAMTOR4 (late endosomal/lysosomal adaptor, MAPK and MTOR activator 4)
- LOC100131795
- LRIF1 (ligand dependent nuclear receptor interacting factor 1)
- LRP8 (LDL receptor related protein 8)
- LRRC59 (leucine rich repeat containing 59)
- MAFG (MAF bZIP transcription factor G)
- MAN2C1 (mannosidase alpha class 2C member 1)
- MBP (myelin basic protein)
- MECR (mitochondrial trans-2-enoyl-CoA reductase)
- MINPP1 (multiple inositol-polyphosphate phosphatase 1)
- MMGT1 (membrane magnesium transporter 1)
- MRPL10 (mitochondrial ribosomal protein L10)
- MRPL3 (mitochondrial ribosomal protein L3)
- MRPL43 (mitochondrial ribosomal protein L43)
- MRPL45 (mitochondrial ribosomal protein L45)
- NDUFB6 (NADH:ubiquinone oxidoreductase subunit B6)
- NR4A2 (nuclear receptor subfamily 4 group A member 2)
- NRGN (neurogranin)
- NUDT19 (nudix hydrolase 19)
- OTUD4 (OTU deubiquitinase 4)
- OVCA2 (OVCA2 serine hydrolase domain containing)
- P4HB (prolyl 4-hydroxylase subunit beta)
- PAK1 (p21 (RAC1) activated kinase 1)
- PBX3 (PBX homeobox 3)
- PGRMC1 (progesterone receptor membrane component 1)
- PIP4K2C (phosphatidylinositol-5-phosphate 4-kinase type 2 gamma)
- PLCH1 (phospholipase C eta 1)
- PLXDC2 (plexin domain containing 2)
- PTAR1 (protein prenyltransferase alpha subunit repeat containing 1)
- RAB22A (RAB22A, member RAS oncogene family)
- RETSAT (retinol saturase)
- RNF167 (ring finger protein 167)
- RTN4 (reticulon 4)
- SCFD1 (sec1 family domain containing 1)
- SDHA (succinate dehydrogenase complex flavoprotein subunit A)
- SIL1 (SIL1 nucleotide exchange factor)
- SLC25A24 (solute carrier family 25 member 24)
- SMUG1 (single-strand-selective monofunctional uracil-DNA glycosylase 1)
- SNTB2 (syntrophin beta 2)
- SOAT1 (sterol O-acyltransferase 1)
- SPESP1 (sperm equatorial segment protein 1)
- SYNE1 (spectrin repeat containing nuclear envelope protein 1)
- TM9SF3 (transmembrane 9 superfamily member 3)
- TMED4 (transmembrane p24 trafficking protein 4)
- TMEM201 (transmembrane protein 201)
- TMEM214 (transmembrane protein 214)
- TMX1 (thioredoxin related transmembrane protein 1)
- TRIM32 (tripartite motif containing 32)
- VMA21 (vacuolar ATPase assembly factor VMA21)
- VN1R110P (vomeronasal 1 receptor 110 pseudogene)
- VPS28 (VPS28 subunit of ESCRT-I)
- VTI1A (vesicle transport through interaction with t-SNAREs 1A)
- ZFC3H1 (zinc finger C3H1-type containing)

Gene set: P32-ISH
cell line derived from -666 (Catalogue of Somatic Mutations In Cancer)
Link: https://cellmodelpassports.sanger.ac.uk/passports/SIDM00362
